Organism: Homo sapiens
Source: Harmonizome dataset Sanger Dependency Map Cancer Cell Line Proteomics
Set type: cell line
Association: gene-cell line associations by differential expression of genes across cell lines
Measurement: protein expression by mass spectrometry

Higher abundance (99):
CNPY3, TUBGCP2, PSMG1, RANBP10, RHOA, CTBP2, CALR, SNRPD1, TIAL1, EHD2, ARRB1, NKAP, ALDH16A1, MAN2B1, TAOK3, DGKZ, SRP72, RPIA, PPAT, SYNGR1, ADSL, RPL37A, GPX1, IKBKG, NISCH,
MAPK14, GPX7, LOC102723922, GPX4, ETV6, SH3BGRL, C5orf24, DCXR, CHID1, PGM2, PDCD4, FKBP4, RALGAPB, ABCE1, PNRC1, RGS10, CAMK2G, CCNL2, EWSR1, CSF3, WIPI2, APRT, UBL5, GSTM3, HMGN3-AS1,
SPTBN2, NPM3, UROD, APEX1, CCDC50, CHD1L, SMPDL3B, FCGRT, DDX60, STK26, GALK1, EIF3L, CWF19L1, MPO, RPL36A, EIF4A3, CUTC, TSHZ2, CDC42EP4, CTSG, GDI2, LGALS9, IFRD2, DNAJA2, GNPDA1,
ADISSP, XPNPEP1, PRMT1, VAMP8, SUMO2, USP37, PPP6C, PPIH, PAICS, POLR2B, PPP1CA, GAR1, CAPS, TRIAP1, PYGL, MAP1S, MYO18A, ARK2N, FN1, CDK1, TCF25, CAT, IMPDH2, MESTP4

Lower abundance (98):
GOLIM4, UBE2Q1, FLOT2, RRAGC, ZNF609, MRPL18, TP53BP1, EMC8, TRIP6, TMTC3, EPHA2, MRPL49, PYCR2, COX11, KIAA0586, MYO6, NUP153, CD2BP2, NT5DC2, CXCL11, MRPS33, MRPL44, MED22, MED1, MRPL30,
TMEM201, LOC105371745, BAZ2A, STX5, NUCB1, SHQ1, RANBP9, TRIM23, CATSPER3, DNAJA3, MRPL57, TUBA4A, MRPL39, FMR1, SEPHS2, CCDC9, TTC5, PLXNA1, DNAJB14, MRPL32, RMDN3, RDH14, PRRC2B, PIGO, WDPCP,
CTTN, MRPL20, NDE1, XRCC4, AAMP, KLF16, MMGT1, HECTD1, KIF13B, MZT1, PIR, UBAP1, MRPL41, CHTOP, RAB6A, UBE2H, LMNA, ARMCX2, NMI, MRPL43, MRPL13, WDR89, NECAP1, NAA30, MRPL46,
MRPL48, FAR1, ABCB1, RPLP1, MRPL55, NDUFA2, SRCAP, MRPS10, MRPL24, MRPL27, MRPL50, MRPL45, TTC19, COG5, ANKLE2, PPP1R12C, MRPL53, STUB1, MRPS30, MRPL33, RACGAP1, SCG2, KANSL3

Gene list: KASUMI-1
cell line derived from Acute Myeloid Leukemia Tumour (Cell Model Passports, SIDM01005)
Link: https://cellmodelpassports.sanger.ac.uk/passports/SIDM01005
